# ZNF574 (zinc finger protein 574)

Organism: Homo sapiens
Source: ChEA3 tissue library, muscle
Content: genes co-expressed with the factor in samples of this tissue

Co-expressed genes (300):
ZNF408, MED26, MAP1S, RBM42, DOHH, TBL3, ZC3H3, MED16, KIAA2013, ZNF777, INTS15, GSK3A, ADAT3, TBC1D25, GMEB2, SAC3D1, HGH1, IRF2BP1, ZNHIT2, XAB2, TICAM1, SELENOO, DCAF15, TAF6, PIAS4,
FIZ1, RBM14, MEPCE, CHERP, VPS37C, LRRC14, ZNF319, MRPL4, FZR1, FBRS, GTF3C5, SRRT, UBALD1, POM121, FBXL12, COASY, TMUB1, SPATA2, ZFYVE1, RAB40C, ESS2, GTF2F1, BTBD2, CTU2, AXIN1,
ZNF296, GPATCH3, CHMP1A, HSPBP1, DUSP7, TFIP11, SMPD4, INTS5, ZNF598, REXO1, TWNK, TOLLIP, CLPP, ABHD17A, BRPF1, EEFSEC, PEX14, POM121C, MUL1, SF1, TMEM250, TSSC4, TMEM86B, MED25, POLR2C,
BCL2L12, EMC8, RALY, WBP11, ALYREF, CRTC2, NR2F6, CLPTM1, TIMM29, CDC34, YRDC, NPRL3, MLST8, TMEM81, MED15, ZBTB45, SF3A1, CA5BP1, GPAA1, SGTA, C11orf68, NXF1, TRABD, POLRMT, ZNF282,
ELOF1, METTL13, BRPF3, TBC1D10B, PELP1, DNAAF5, PIP4P1, NELFB, ABHD8, MCAT, NUP62, ODC1, RAVER1, SRM, SHARPIN, ZNF579, SCAF1, MAP2K2, ZNF787, SERTAD1, PSMD3, ZNF689, CCDC22, SCRIB, AKT1S1,
TSR3, PPP6R1, RFNG, PPP2R5D, UBAP1, PUF60, ATG9A, UPF1, GIT1, MAD2L2, SLC35A4, WDR24, FBXL15, SLC10A4, RPUSD1, YTHDF1, CSNK1G2, TPRN, LRP3, SF3A2, ATP6V0C, HOXB2, PRCC, ACD, FAM90A25P,
METTL26, BOP1, MBD3, GRWD1, TUT1, RPUSD2, KRT19P1, TRIM49C, PI4KB, RFPL1, RRP9, RP11-366M4.8, TPRX2, PRAMEF26, KHDC1L, NT5C1B-RDH14, FAM90A27P, RFPL2, TRIM43, PRAMEF9, RFPL3S, CTB-25J19.1, UBL7, PRAMEF36P, GET4,
SCYL1, RP11-432M8.2, TRIM51BP, TRIM64FP, PRAMEF33, TRIM43B, SLC25A44, KLHL26, PNP, CCNA1, SLC34A2, RP11-435F17.3, RP11-554D14.4, AKAP17A, RP11-60C6.8, ATAD3A, TPRX1, FAM90A28P, SCAMP3, PRAMEF8, MON1A, PRAMEF15, RP11-321E2.13, DHX16, KHDC1P1,
TRIM53CP, TRIM43CP, ALG3, TAF6L, TRIM51CP, RP11-432M8.17, SETD1A, TRIM64, C8orf82, SAP130, NEUROG2, DDX49, PIM3, CTC-360J11.5, KLF18, AKIRIN2, TRIM51, RP11-60C6.5, TRIM48, FRG2B, PRAMEF25, SARS2, UBE2J2, RFPL4B, FAM222B,
USP21, GNA11, HNRNPCL2, AC073135.3, MBD1, ZSCAN5C, WDR18, PRAMEF13, ZSCAN4, PRR23D2, RP11-257K9.8, RAB11B, POLR2E, NT5C1B, RP11-366M4.14, SAMD1, REXO4, MBD3L5, INTS1, USP20, CCDC106, ASCC2, ZSCAN5DP, HNRNPCL3, PRR23D1,
E4F1, SLC25A38, PKN1, NLRP4, PTP4A1, PRAMEF20, BYSL, C1DP2, PRAMEF28P, AC073135.2, RP11-265D19.6, CTC-512J14.5, RP11-432M8.11, RPAP1, RHOG, NOC4L, C8orf33, RBMXP4, PCIF1, GRK2, CTD-2132H18.5, RPL7P35, AC005077.14, HSF1, TRIM49B,
GADD45GIP1, ZNF705EP, WIPI2, ZFAND3, NAA80, TRIM3, TUBB4B, ZNF444, RP11-432M8.13, NSUN5, NOC2L, ENTREP3, CERS1, MIER2, SMYD5, R3HDM4, TRIM51DP, PRAMEF14, PRAMEF6, AGPAT1, RP11-432M8.8, RP11-56P9.4, RP11-123G9.1, STARP1, RP11-60C6.6
